MP:0000633 abnormal pituitary gland morphology
Mus musculus, Enrichr library MGI Mammalian Phenotype 2017

Set type: genes associated with a phenotype

Genes (15):
Cacna2d2, Drd2, Cycs, Hesx1, Igsf1, Lhx3, Men1, Nr5a1, Pitx1, Pou3f2, Prl, Prop1, Sox2, Sox3, Tle5
